# Nesidioblastosis

Organism: Homo sapiens
Source: Human Phenotype Ontology gene annotations

An abnormality of pancreatic beta cells characterized by a proliferation of abnormal beta cells throughout the entire pancreas, with enlarged islet size and number (hypertrophic islets), increased periductular islets, enlarged beta-cell nuclei and abundant clear cytoplasm. Occasionally beta cells with pleomorphic nuclei, ductuloinsular complexes, and neoformation of islets from ducts are observed.

Genes with this phenotype in their diseases (1):
- KCNJ11 (potassium inwardly rectifying channel subfamily J member 11): hyperinsulinemic hypoglycemia, familial, 2 (OMIM:601820, 1/1)

Identifier: HP:0034346
Parent terms: is a Abnormal pancreas morphology
